monkeys
Homo sapiens, Harmonizome dataset GeneRIF Biological Term Annotations

Set type: biological term
Association: gene-biological term associations from literature-supported statements describing functions of genes
Measurement: association by literature curation

Genes (25):
- APOL1 (apolipoprotein L1)
- APOL2 (apolipoprotein L2)
- APOL3 (apolipoprotein L3)
- APOL4 (apolipoprotein L4)
- APP (amyloid beta precursor protein)
- BCHE (butyrylcholinesterase)
- CARTPT (CART prepropeptide)
- CD1D (CD1d molecule)
- CD46 (CD46 molecule)
- CD55 (CD55 molecule (Cromer blood group))
- CES1 (carboxylesterase 1)
- CES2 (carboxylesterase 2)
- CLDN11 (claudin 11)
- ERVV-1 (endogenous retrovirus group V member 1, envelope)
- FGF21 (fibroblast growth factor 21)
- HTT (huntingtin)
- IL2 (interleukin 2)
- KISS1 (KiSS-1 metastasis suppressor)
- MICB (MHC class I polypeptide-related sequence B)
- POLG (DNA polymerase gamma, catalytic subunit)
- RNASE2 (ribonuclease A family member 2)
- RNASE3 (ribonuclease A family member 3)
- TERT (telomerase reverse transcriptase)
- TLR7 (toll like receptor 7)
- TLR8 (toll like receptor 8)
